Signaling by FGFR4
Homo sapiens, miEAA, miRPathDB Reactome mature

microRNAs (39):
- hsa-miR-1178-3p
- hsa-miR-126-3p
- hsa-miR-1268a
- hsa-miR-1268b
- hsa-miR-140-5p
- hsa-miR-143-3p
- hsa-miR-181a-5p
- hsa-miR-200b-3p
- hsa-miR-200c-3p
- hsa-miR-2054
- hsa-miR-216b-5p
- hsa-miR-218-1-3p
- hsa-miR-27a-3p
- hsa-miR-302a-5p
- hsa-miR-302b-5p
- hsa-miR-302d-5p
- hsa-miR-365a-3p
- hsa-miR-3666
- hsa-miR-376c-3p
- hsa-miR-378a-3p
- hsa-miR-429
- hsa-miR-4295
- hsa-miR-433-3p
- hsa-miR-4632-3p
- hsa-miR-4643
- hsa-miR-483-3p
- hsa-miR-548b-3p
- hsa-miR-550a-3p
- hsa-miR-584-5p
- hsa-miR-585-3p
- hsa-miR-622
- hsa-miR-653-5p
- hsa-miR-6716-5p
- hsa-miR-6846-3p
- hsa-miR-6859-3p
- hsa-miR-7109-3p
- hsa-miR-7973
- hsa-miR-9-3p
- hsa-miR-96-3p
